Organism: Homo sapiens
Source: Gene Ontology annotations
Aspect: cellular component
Evidence codes: IEA electronic annotation; TAS traceable author statement

Genes annotated directly (1):
- CSF3 (colony stimulating factor 3): located in, TAS; IEA

Genes annotated directly: located in, TAS (16):
- HSPH1 (heat shock protein family H (Hsp110) member 1)
- HBA1 (hemoglobin subunit alpha 1)
- HBB (hemoglobin subunit beta)
- HYOU1 (hypoxia up-regulated 1)
- SAA1 (serum amyloid A1)
- APOA1 (apolipoprotein A1)
- HPX (hemopexin)
- APOE (apolipoprotein E)
- SCGB3A2 (secretoglobin family 3A member 2)
- HP (haptoglobin)
- HSP90AA1 (heat shock protein 90 alpha family class A member 1)
- CALR (calreticulin)
- SPARC (secreted protein acidic and cysteine rich)
- CTSL (cathepsin L)
- HSP90B1 (heat shock protein 90 beta family member 1)
- APOB (apolipoprotein B)

Further genes annotated to more specific terms (5):
- HGS (hepatocyte growth factor-regulated tyrosine kinase substrate)
- MPO (myeloperoxidase)
- LTF (lactotransferrin)
- GNLY (granulysin)
- PGLYRP1 (peptidoglycan recognition protein 1)

GO term: endocytic vesicle lumen
The volume enclosed by the membrane of an endocytic vesicle.
Identifier: GO:0071682
Parent terms: is a intracellular organelle lumen; part of endocytic vesicle
Child terms with annotated genes: phagocytic vesicle lumen (5)
